Organism: Xenopus laevis
Source: Gene Ontology annotations
Aspect: biological process
Evidence codes: IEA electronic annotation

Genes annotated directly (2):
- cpt2.S (carnitine palmitoyltransferase 2 S homeolog): acts upstream of or within, IEA
- cpt2.L (carnitine palmitoyltransferase 2 L homeolog): acts upstream of or within, IEA

Further genes annotated to more specific terms (7):
abcd3.S pla2g12a.S pla2g12b.L pla2g12b.S pla2g1b.L pla2g1bl.L pla2g2e.S

GO term: long-chain fatty acid transport
The directed movement of a long-chain fatty acid into, out of or within a cell, or between cells, by means of some agent such as a transporter or pore. A long-chain fatty acid has an aliphatic tail containing 13 to 22 carbons.
Identifier: GO:0015909
Parent terms: is a fatty acid transport
Child terms with annotated genes: long-chain fatty acid import into peroxisome (1); arachidonate transport (6)
